BL1570 (TRIM21)
Homo sapiens, Harmonizome dataset NURSA Protein Complexes

Set type: protein complex
Association: protein-protein complex associations by identification of protein in complex recovered using IP-MS
Measurement: protein complex by immuno-precipitation followed by mass spectrometry

Genes (80):
- SCYL2 (SCY1 like pseudokinase 2)
- KPNB1 (karyopherin subunit beta 1)
- HSPA6 (heat shock protein family A (Hsp70) member 6)
- ANO2 (anoctamin 2)
- MKI67 (marker of proliferation Ki-67)
- MYH9 (myosin heavy chain 9)
- TKT (transketolase)
- DDX46 (DEAD-box helicase 46)
- TFIP11 (tuftelin interacting protein 11)
- NAT10 (N-acetyltransferase 10)
- RBM10 (RNA binding motif protein 10)
- TUBB2A (tubulin beta 2A class IIa)
- LMNA (lamin A/C)
- VCP (valosin containing protein)
- TUBA3E (tubulin alpha 3e)
- HSPA5 (heat shock protein family A (Hsp70) member 5)
- XPO1 (exportin 1)
- SFPQ (splicing factor proline and glutamine rich)
- PUF60 (poly(U) binding splicing factor 60)
- ECT2 (epithelial cell transforming 2)
- DDX5 (DEAD-box helicase 5)
- NCAPG (non-SMC condensin I complex subunit G)
- TRIM21 (tripartite motif containing 21)
- HNRNPU (heterogeneous nuclear ribonucleoprotein U)
- SEPTIN2 (septin 2)
- NOP2 (NOP2 nucleolar protein)
- MED24 (mediator complex subunit 24)
- PCBP2 (poly(rC) binding protein 2)
- EEF1A2 (eukaryotic translation elongation factor 1 alpha 2)
- GAPDH (glyceraldehyde-3-phosphate dehydrogenase)
- HSPA1B (heat shock protein family A (Hsp70) member 1B)
- MLH1 (mutL homolog 1)
- PARP1 (poly(ADP-ribose) polymerase 1)
- RAVER1 (ribonucleoprotein, PTB binding 1)
- TOP2A (DNA topoisomerase II alpha)
- THSD4 (thrombospondin type 1 domain containing 4)
- MTCL1 (microtubule crosslinking factor 1)
- DIDO1 (death inducer-obliterator 1)
- TOX4 (TOX high mobility group box family member 4)
- TOP2B (DNA topoisomerase II beta)
- RUVBL1 (RuvB like AAA ATPase 1)
- PFKP (phosphofructokinase, platelet)
- HSPA8 (heat shock protein family A (Hsp70) member 8)
- TUBB6 (tubulin beta 6 class V)
- CCAR2 (cell cycle and apoptosis regulator 2)
- EEF1D (eukaryotic translation elongation factor 1 delta)
- RACGAP1 (Rac GTPase activating protein 1)
- RPLP0 (ribosomal protein lateral stalk subunit P0)
- DSP (desmoplakin)
- PCBP1 (poly(rC) binding protein 1)
- FHL3 (four and a half LIM domains 3)
- BAIAP2L1 (BAR/IMD domain containing adaptor protein 2 like 1)
- TAF10 (TATA-box binding protein associated factor 10)
- DCD (dermcidin)
- EEF1G (eukaryotic translation elongation factor 1 gamma)
- HDAC1 (histone deacetylase 1)
- TUBB (tubulin beta class I)
- GTF3C3 (general transcription factor IIIC subunit 3)
- HNRNPR (heterogeneous nuclear ribonucleoprotein R)
- ZNF621 (zinc finger protein 621)
- WRNIP1 (WRN helicase interacting protein 1)
- KATNAL2 (katanin catalytic subunit A1 like 2)
- SEPTIN9 (septin 9)
- EMSY (EMSY transcriptional repressor, BRCA2 interacting)
- TBC1D15 (TBC1 domain family member 15)
- KHSRP (KH-type splicing regulatory protein)
- GTF2I (general transcription factor IIi)
- SF3A1 (splicing factor 3a subunit 1)
- DDX56 (DEAD-box helicase 56)
- FASN (fatty acid synthase)
- TUBB4B (tubulin beta 4B class IVb)
- B3GLCT (beta 3-glucosyltransferase)
- KIFC1 (kinesin family member C1)
- H2BC10 (H2B clustered histone 10)
- DDX17 (DEAD-box helicase 17)
- NUCLEOLIN (nucleolin multifunctional protein)
- HSPA2 (heat shock protein family A (Hsp70) member 2)
- PDLIM1 (PDZ and LIM domain 1)
- TARDBP (TAR DNA binding protein)
- HDAC2 (histone deacetylase 2)
